# positive regulation of gonadotropin secretion

Organism: Homo sapiens
Source: Gene Ontology annotations
Aspect: biological process
Evidence codes: IDA direct assay; IMP mutant phenotype

Any process that activates or increases the frequency, rate or extent of the regulated release of a gonadotropin.

Genes annotated directly (3):
- GNAQ (G protein subunit alpha q): involved in, IMP PMID:14573733; IDA PMID:18772143
- KISS1 (KiSS-1 metastasis suppressor): involved in, IDA PMID:15219839; IMP PMID:22335740
- KISS1R (KISS1 receptor): involved in, IMP PMID:14573733; IMP PMID:15598687

Further genes annotated to more specific terms (5):
INHA, INHBA, INHBB, LEP, TACR3

Identifier: GO:0032278
Synonyms: positive regulation of gonadotrophin secretion; up regulation of gonadotropin secretion; up-regulation of gonadotropin secretion; upregulation of gonadotropin secretion
Parent terms: is a regulation of gonadotropin secretion; is a positive regulation of hormone secretion; is a positive regulation of multicellular organismal process
Regulates: positively regulates gonadotropin secretion
Child terms with annotated genes: positive regulation of luteinizing hormone secretion (3); positive regulation of follicle-stimulating hormone secretion (4)
